# abnormal internal genitalia

Organism: Homo sapiens
Source: Harmonizome dataset HPO Gene-Disease Associations
Set type: phenotype
Association: gene-phenotype associations by mapping disease genes to disease phenotypes
Measurement: association by data aggregation

An anomaly of the adnexa, uterus, and vagina (in female) or seminal tract and prostate (in male). (Human Phenotype Ontology, HP_0000812)

Genes (349):
PTPN22, SNRPN, FGF17, F5, PIK3CA, KLF6, NR5A1, HGD, CTDP1, POF1B, PRLR, GRIP1, SMAD3, SETBP1, RAD21, TINF2, IFT27, ANTXR1, RNF216, RARB, CAV1, PALB2, NIN, KISS1R, HES7,
KIF7, KLLN, TBL2, SRD5A2, RAD51C, MLH1, FMR1, BBS4, WNT4, PRKN, CTC1, TACR3, PAX3, HOXD13, SALL4, PROK2, NOBOX, WWOX, NBN, H6PD, LMNA, MAD1L1, BUB1, RFC2, IL17RA,
EIF2B5, CBX2, WRAP53, FLCN, FH, PLAU, MCFD2, AGGF1, MESP2, HFE, SMC3, NSMF, ERCC8, FGF20, NIPBL, AMHR2, H19, SEMA3A, PTCH2, CLEC7A, NR3C1, PMM2, TP63, HS6ST1, B3GLCT,
GALT, IGHV4-34, SRY, BBS1, PRTN3, CXCR4, NHP2, GP1BA, MKS1, GP6, PHGDH, BBS5, F7, LRRFIP2, DMRT2, HNF1A, MSH6, COL7A1, CDKN1C, BAX, AXIN1, ARMC5, GNAS, EVC2, COX7B,
TBX3, DUSP6, MCC, PMS1, CYP19A1, SF3B4, BBS12, EP300, GHR, TSC1, HMGA2, CLPP, BUB1B, FANCG, SPRY4, STK11, SMC1A, SOX9, GATA3, DHH, DHCR7, ITGB3, FANCE, WIPF1, VWF,
FANCC, AR, USB1, ATM, VHL, EIF2B2, MKKS, F10, IL17F, KRAS, PTPRJ, WDR11, RPS6KA3, HYLS1, FGG, EWSR1, CCNQ, FGA, TGFBR2, BSCL2, BMPR1B, RBM8A, FGFR1, UNG, SDHD,
FOS, PPP1R3A, MNX1, SOX10, FGFR3, KIT, WNT10A, FREM1, IDH2, PHF6, RTEL1, NSDHL, PROKR2, TERT, TWNK, SALL1, IRF6, DKC1, EIF2B3, EPCAM, FOXL2, FLRT3, CLIP2, NPHP1, GATA4,
ANOS1, BRCA1, FANCL, ANTXR2, FIGLA, TGFBR1, TSC2, WNT7A, IL17RD, INSR, LIMK1, TP53, CYP17A1, CEP57, HOXA13, IL10RB, WT1, TBX1, BAZ1B, VANGL1, STAT1, NR0B1, TERC, HDAC8, FANCD2,
LRP2, WDPCP, SUFU, SDHB, PLG, AIRE, AKT2, PTPN11, BBIP1, GP1BB, ARL6, MSX1, BCOR, FGB, PCSK1, CEP290, GTF2I, FGFR2, ESCO2, CYP11B1, FANCF, TNXB, RXYLT1, AIP, AXIN2,
MSH2, BRIP1, BUB3, BBS2, COMT, TAC3, PLIN1, EIF2B1, GFI1B, SOX3, NSD1, MLH3, FEZF1, AMH, PPARG, SDHC, AARS2, CHD7, ELN, STRA6, TRIM32, LZTFL1, TTC8, DCAF17, POLG,
PTCH1, HESX1, PSMC3IP, PAX2, HSD17B4, APC, GNRHR, VAMP7, ESR1, GP9, HCCS, NOP10, CREBBP, LHX1, DLL3, FSHR, SEMA3E, MSR1, LFNG, UFD1, HNF1B, LARS2, BMPR1A, SSTR5, TRAF3IP2,
CDH1, EVC, COL3A1, NDN, UBR1, FREM2, BBS9, RECQL4, ERCC6, BBS10, THOC6, MAP3K1, ITGA2B, FANCB, HFM1, IDH1, FANCA, NBEAL2, WRN, MYH9, PDGFRL, FANCM, TBX6, DIAPH2, DCC,
PAPSS2, SLX4, CARD9, CTLA4, RAD54B, RET, SDCCAG8, PTEN, FSHB, HIRA, FGF8, ERCC4, CC2D2A, BMP15, STAG3, CTNNB1, HARS2, PRKAR1A, BBS7, PTH1R, AGPAT2, FRAS1, POR, BMP4, RNASEL,
PMS2, SOX18, GTF2IRD1, FANCI, WAS, ALMS1, LHX4, WNT3, KCNQ1OT1, F2, HLA-DPB1, TRMT10A, AKT1, PTPN12, BTK, OFD1, EIF2B4, ITGA8, DMRT1, ARVCF, BRCA2, CHRM3, SERPINE1, NRAS

Link: http://compbio.charite.de/hpoweb/showterm?id=HP:0000812
